Bronchiolitis, Viral
Homo sapiens, DisGeNET, all sources

UMLS: C0006274
Class: Disease or Syndrome

Score 0.1 to 0.3 (1):
CXCL10

Score below 0.1, mostly text-mined (15):
- CXCL8 (C-X-C motif chemokine ligand 8)
- APC (APC regulator of Wnt signaling pathway)
- IL15 (interleukin 15)
- IL17A (interleukin 17A)
- JAK3 (Janus kinase 3)
- NFKB1 (nuclear factor kappa B subunit 1)
- STAT5A (signal transducer and activator of transcription 5A)
- TRBV20OR9-2 (T cell receptor beta variable 20/OR9-2 (non-functional))
- TFDP2 (transcription factor Dp-2)
- VDR (vitamin D receptor)
- POSTN (periostin)
- PTGDR2 (prostaglandin D2 receptor 2)
- KLRK1 (killer cell lectin like receptor K1)
- TLR7 (toll like receptor 7)
- KLRC4-KLRK1 (KLRC4-KLRK1 readthrough)
